GO term: photosystem II repair
Species: Arabidopsis thaliana
Database: Gene Ontology annotations
Description: Proteolysis of the damaged D1 protein and re-assembly of a new D1 subunit in the photosystem II following photoinhibition.
Identifier: GO:0010206
Parent terms: is a protein repair; part of photosynthesis, light harvesting
Aspect: biological process
Evidence codes: IBA biological aspect of ancestor; IDA direct assay; IEA electronic annotation; IMP mutant phenotype; TAS traceable author statement

Genes annotated directly (15):
- TAAC (thylakoid ATP/ADP carrier): acts upstream of or within, IMP PMID:20357135
- TLP18.3 (thylakoid lumen 18.3 kDa protein): acts upstream of or within, IMP PMID:17576201 | involved in, IBA
- AT1G54500 (Rubredoxin-like superfamily protein): involved in, IMP PMID:31358635
- APE1 (acclimation of photosynthesis to environment): acts upstream of or within, IMP PMID:41408650
- LQY1 (DnaJ/Hsp40 cysteine-rich domain superfamily protein): acts upstream of or within, IMP PMID:21586683 | involved in, IBA
- AT4G02530 (chloroplast thylakoid lumen protein): acts upstream of or within, IMP PMID:28874535 | involved in, IEA; IBA
- DEG5 (DEGP protease 5): acts upstream of or within, IMP PMID:17449806
- DEG1 (DegP protease 1): acts upstream of or within, IMP PMID:17351117 | involved in, IEA
- LPA19 (photosystem II 11 kDa protein-like protein): involved in, IEA; IBA
- VAR2 (FtsH extracellular protease family): acts upstream of or within, IMP PMID:22698923
- ZKT (protein containing PDZ domain, a K-box domain, and a TPR region): involved in, IDA PMID:25587003
- DEG8 (Trypsin family protein with PDZ domain-containing protein): acts upstream of or within, IMP PMID:17449806 | involved in, IBA; IEA
- FTSH1 (FTSH protease 1): acts upstream of or within, TAS PMID:16040665
- PSB27 (photosystem II family protein): acts upstream of or within, IMP PMID:20444695 | involved in, IEA; IBA
- DEG2 (DEGP protease 2): acts upstream of or within, IDA PMID:11717304
